# MP:0000812 abnormal dentate gyrus morphology

Organism: Mus musculus
Source: Enrichr library MGI Mammalian Phenotype 2017
Set type: genes associated with a phenotype

Genes (58):
Usp14 Clstn3 Cxcr4 Pou1f1 Cdk5r1 Neurod1 Pafah1b1 Cit Brinp1 Bdnf Zfp521 Lrrtm4 Mbd1 Dyrk1a Trio Cpap Cdk5 Fyn Tuba1a Hdac2 Dffa Fmr1 Pomgnt1 Cspg4 Fabp7
Psen1 Dab1 Fzd9 Sp4 Apc2 Slc2a8 Mapt Abi2 Nr2e1 Kmt2d Neurog2 Map1b Btg1 Tlr3 Zbtb20 Pomk Cln3 Mdk Reln Fshr Nfix Slc6a8 Prkab1 Pura Sox11
Arx PCDHA Atat1 Nos3 Lrp8 Cav1 Mecp2 Klf7
